Medication rosuvastatin 20003 1141192410
Homo sapiens, Enrichr library UK Biobank GWAS v1

Set type: genes mapped to variants associated with a trait
Resource: https://www.ukbiobank.ac.uk/tag/gwas/

Genes (12):
APOB, APOC1, AR, BUD13, CELSR2, LDLR, LINC00923, LPA, RAI14, TLL1, TPD52, TRIB1
